Organism: Homo sapiens
Source: DISEASES (Jensen lab), experiments channel; confidence from 1 to 5

Genes annotated directly (1):
- NEDD4L (NEDD4 like E3 ubiquitin protein ligase): confidence 1, TIGA

Term: appendicitis
An appendix disease that involves inflammation and infection of the appendix caused by the blockage of the lumen with a small, hard piece of stool, a foreign body or worms. Mucus backs up in the appendiceal lumen, causing bacteria that live inside the appendix to multiply. The infection has symptom pain, in the upper abdomen initially and later in the lower abdomen, has symptom nausea, has symptom vomiting and has symptom fever.
Identifier: DOID:8337
Synonyms: acute appendicitis; acute appendicitis with generalized peritonitis; acute appendicitis with peritoneal abscess; Perforated Appendicitis; ruptured appendicitis
Parent terms: is a gastroenteritis; is a appendix disease; is a Intraabdominal Infections
